Organism: Saccharomyces cerevisiae S288C
Source: Alliance of Genome Resources disease annotations
Evidence codes: ISS sequence or structural similarity

Associated genes (1):
- SMY1 (Smy1p): implicated, ISS based on KIF5A (Hsa) PMID:37509182

Disease: hereditary spastic paraplegia 10
A hereditary spastic paraplegia that has material basis in mutation in the KIF5A gene on chromosome 12q13.
Identifier: DOID:0110763
Synonyms: autosomal dominant spastic paraplegia 10; autosomal dominant spastic paraplegia type 10; spastic paraplegia 10 with or without peripheral neuropathy; SPG10
Parent terms: is a autosomal dominant disease; is a hereditary spastic paraplegia
